TRIB1 (tribbles pseudokinase 1)
Homo sapiens, KEA3, BioGRID 2021 library

Content: binding partners from BioGRID

Interacting proteins (28):
ALOX12, BECN1, CEBPA, CEBPB, CEBPD, CEBPE, COP1, DET1, ELAVL1, FOS, FOSL2, HNRNPA1L2, ISCA1, JUNB, LLGL1, MALT1, MORC3, MYC, PCDH1, PECR, RASSF8, SLAIN2, STK17B, STK40, TRIB1,
TRIB2, UBE2E1, VIRMA
